rno-miR-31
Rattus norvegicus, miRecords validated targets

Validated targets (1):
- Lats2 (large tumor suppressor kinase 2): PMID 22020941
